GO term: NMDA glutamate receptor activity
Species: Mus musculus
Database: Gene Ontology annotations
Description: A cation channel that opens in response to binding by extracellular glutmate, but only if glycine or D-serine is also bound and the membrane is depolarized. Voltage gating is indirect, due to ejection of bound magnesium from the pore at permissive voltages.
Identifier: GO:0004972
Synonyms: N-methyl-D-aspartate selective glutamate receptor activity; NMDA receptor
Parent terms: is a glutamate-gated receptor activity; is a voltage-gated monoatomic ion channel activity
Aspect: molecular function
Evidence codes: IBA biological aspect of ancestor; IDA direct assay; IEA electronic annotation; IGI genetic interaction; IMP mutant phenotype; IPI physical interaction; ISO sequence orthology; ISS sequence or structural similarity

Genes annotated directly (7):
- Grin3b (glutamate receptor, ionotropic, NMDA3B): contributes to, IBA
- Grin2c (glutamate receptor, ionotropic, NMDA2C (epsilon 3)): contributes to, IGI with RGD:2736 PMID:7929101; ISO | enables, IGI with Grin1 PMID:1377365; IMP (occurs in granule cell; occurs in cerebellum granule cell layer) PMID:8756432; IMP PMID:9427357; IMP PMID:9512392; 4 more
- Grin2d (glutamate receptor, ionotropic, NMDA2D (epsilon 4)): enables, IMP PMID:12832518; IDA PMID:1385220; IBA; ISO; 1 more
- Grin2b (glutamate receptor, ionotropic, NMDA2B (epsilon 2)): contributes to, ISO | enables, IMP PMID:10634899; IMP PMID:12816890; IGI with Grin2d PMID:12832518; IMP PMID:12832518; 7 more
- Grin2a (glutamate receptor, ionotropic, NMDA2A (epsilon 1)): contributes to, IGI with Grin1 PMID:1374164; IGI with RGD:2736 PMID:7929101; ISO | enables, IMP PMID:11487658; IMP PMID:12754515; IGI with Grin1 PMID:1377365; IDA (has input L-glutamate(1-)) PMID:7790891; 8 more
- Grin3a (glutamate receptor ionotropic, NMDA3A): contributes to, ISO; IEA | enables, IMP PMID:14507892; IPI with Grin1 (has input Grin1) PMID:9620802; ISO; IEA
- Grin1 (glutamate receptor, ionotropic, NMDA1 (zeta 1)): contributes to, ISO | enables, IMP PMID:10963597; IDA PMID:12008020; IMP (occurs in pyramidal neuron; occurs in hippocampus CA3) PMID:12040087; IMP (occurs in neuron; occurs in spinal cord dorsal horn) PMID:12832526; 20 more

Complexes and other annotated entities (1):
- NMDA receptor complex, GluN1-GluN2A-GluN2B: enables, ISS
